IBMX
Homo sapiens, DSigDB

Evidence: Therapeutic Target Database

Inhibitor (4):
ADORA2B, PDE2A, PDE4D, PDE5A
